ATP-dependent DNA damage sensor activity
Canis lupus familiaris, Gene Ontology annotations

A molecule that recognises toxic DNA structures, and initiates a signaling response, driven by ATP hydrolysis.

Identifier: GO:0140664
Synonyms: ATP-dependent DNA damage sensing activity
Parent terms: is a ATP-dependent activity, acting on DNA; is a DNA damage sensor activity
Aspect: molecular function
Evidence codes: IBA biological aspect of ancestor; IEA electronic annotation

Genes annotated directly (2):
- MSH2 (mutS homolog 2): contributes to, IBA; IEA | enables, IEA
- MSH6 (mutS homolog 6): contributes to, IBA; IEA | enables, IEA

Genes annotated directly: enables, IEA (14):
- DMC1 (DNA meiotic recombinase 1)
- MLH1 (mutL homolog 1)
- MLH3 (mutL homolog 3)
- MSH3 (mutS homolog 3)
- MSH4 (mutS homolog 4)
- MSH5 (mutS homolog 5)
- PMS1 (PMS1 homolog 1, mismatch repair system component)
- PMS2 (PMS1 homolog 2, mismatch repair system component)
- RAD51 (RAD51 recombinase)
- RAD51B (RAD51 paralog B)
- RAD51C (RAD51 paralog C)
- RAD51D (RAD51 paralog D)
- XRCC2 (X-ray repair cross complementing 2)
- XRCC3 (X-ray repair cross complementing 3)
